Transcription factor: FOXJ3 (forkhead box J3)
Species: Homo sapiens
Database: ChEA3 tissue library, retina
Content: genes co-expressed with the factor in samples of this tissue

Co-expressed genes (300):
SPEN, ANKHD1, GATAD2B, CNOT4, SETD5, BAZ2A, PHF21A, RBM33, WNK1, ZFP69B, USP42, LUC7L2, DCP1A, TLK1, PRRC2C, GPBP1L1, FBXO42, SP1, GSK3B, PUM1, HIP1, KDM2A, MYSM1, CBL, EMSY,
RNF214, BICD1, BRD2, DROSHA, ZKSCAN8, SRRM1, DOCK3, NR2C2, FNBP4, ZBTB40, UBXN2B, TRIM44, LATS1, TRIM33, INO80D, MLLT10, NIPBL, WDR26, CELF1, ELAPOR2, ELOA, EAF1, ZNF354A, ZNF281, MSL2,
MKLN1, PRDM2, PELI1, SMG7, EIF4G3, FBXO11, RBBP4, YEATS2, MARCHF6, CASK, AGAP6, RP11-206L10.2, MTF1, PATL1, WAC, TSC1, SMARCC2, SEPTIN14P19, SLC36A4, RP11-392A14.9, ZC3H11A, ZNF589, ATF2, DOCK4, RPRD2,
TFCP2, DCAF1, TSPAN18, AGAP9, USP24, ARID1A, VHL, RALGAPB, AC124914.3, IL18BP, IGF2BP2, ATXN7, CDC42SE2, KDM4A, PRKAR2A, RIMOC1, INTS8, CCZ1B, UBXN7, B4GALNT3, RESF1, KANSL1, AGO1, WDR27, TUT7,
ZNF852, PHF8, ZNF827, MON2, SRSF4, RPL23AP2, CASP9, ZKSCAN1, RCOR3, NFAT5, NCOA6, RBAK, USP48, DNAJB6, EP400, RGL4, DYNC1LI2, NR2C1, POGZ, ZNF137P, TUT4, CNOT6, SLC37A3, UBR4, KPNA1,
NRG1, ZNF318, SNRNP200, KIAA1958, ZFP91, SRSF10, YLPM1, ZNF235, CTD-2331H12.8, MED13L, UBN2, EHBP1, RP11-834C11.7, ZNF778, FAM184A, RP11-466H18.1, GTF3C4, ICE1, FBXW2, TENT4A, NFIL3, PPP1R21, PHACTR4, NSD3, CFAP276,
TSSK4, LMBR1, SSH2, ALK, RNF38, QSER1, ZFP69, ANKRD50, DDX20, CEPT1, TRRAP, CCNL1, ARIH2, ZCCHC14, MASP2, NAA40, SPDYE2, FAM209A, EPC2, ADGRB1, RAB3D, ZBTB39, SREK1, AC003080.4, TRMT10B,
R3HDM1, PCBP2, FBXO25, FIGN, CAMSAP2, LDLRAD3, CHD1, CHD8, TNKS, DNAI1, RP11-479F13.1, PKN2, CEP85, EML4, CPLANE1, UBAP2, SIRT1, RP11-495P10.10, UPF2, UBTD2, ABTB2, TUBE1, ZNHIT6, CCDC174, NOL8,
AC240274.1, ATXN7L1, UBR5, BRPF3, PDZK1P1, CYB561D1, KMT2E, CNOT1, RP11-1305N21.3, FAM135A, GPATCH2L, PTBP3, PRKAB2, CCDC82, PPP2R5E, RP11-451F14.1, SRSF12, RAD21, SFPQ, PDHA1P1, ATP5PDP4, TAF4, NRDC, TAF2, GTF2I,
RP11-1070A24.1, SUDS3, RSRC2, DMTF1, MAP3K7, MTF2, LSG1, CUL3, B4GALNT1, C2orf68, RBM22, KMT2D, TSTD2, BLACE, NDUFB10P2, AFF4, TRA2B, ZNF641, TCERG1, PRPF38A, ADNP, KMT2C, FAM117B, KLHL23, AGFG1,
GRPEL2, BSDC1, TTC17, CAPRIN2, SNAPC3, CSDE1, INTS7, MEAF6, SMG1P2, PHF20L1, S100PBP, PMS2CL, PARP8, SIKE1, ZNF239, PIKFYVE, NFXL1, WTAP, CTD-2331H12.5, PAN3, ATP6V0E1P1, AC104058.1, GTF2H2C, AGAP4, RPS20P4,
YTHDC2, RAB2B, NDUFA3P1, RPL23AP50, SLFNL1, DHX36, TAB3, ATF7IP, NUTM2D, PFKFB3, PAX2, USP39, CCDC93, CMIP, SLC25A36, NUP160, ANKHD1-EIF4EBP3, CLCN5, RP11-182I10.2, SFMBT1, CCL27, PLEKHA8, CTD-2010I16.1, TET3, WDR41
